Gene list: Resistance to thyroid stimulating hormone
Species: Homo sapiens
Database: Enrichr library Rare Diseases AutoRIF ARCHS4 Predictions
Set type: genes associated with a disease
Resource: https://amp.pharm.mssm.edu/geneshot/

Genes (200):
SAA4 SERPINA4 SLCO1B1 ALB ANGPTL3 ALDH3A2 HPN NUCB1 PC EHHADH TMBIM1 GATM RRBP1 GLUD1 AGT HAO1 UGT1A4 CYP2C8 ORM1 TJP2 EPHX1 SLC39A14 APOC2 CYP4A11 F5
F11 CDC42BPB ADIPOR2 C4BPA HSD17B6 CYP4F2 HGFAC MBL2 TDO2 ZSWIM8 ABCG8 PCK1 UGT2B10 APOC4-APOC2 HPX CFH RXRA SERPINA1 UGT2B4 RP4-608O15.3 C8A C3P1 MAOB F13B SERPINA7
HPR MST1 LDHD CPB2 C9 F12 SLC22A7 BHMT2 APOH ALDH1L1 TSKU GPT PAH UGT2B7 ASGR2 HNF4A HGD ITIH4 KNG1 SLC2A2 SERPINF2 C2orf72 ATRN SERPINC1 ACOX2
APOC1 ABCB4 ITIH3 HPD C8B DPYS C6 INHBC OTC CYP2C9 C3 SLC10A1 PCK2 TMEM37 ALDH4A1 FGG ANG CFI ACACB CYP2D6 FMO5 ENTPD5 CFHR2 CRAT ITIH2
HRG SERPIND1 FGA SPTBN1 NR1I2 APOA5 C4A RETSAT SEC16B TMEM63B CYP2E1 CYP8B1 AOX1 TAOK2 AMBP POR ADH1A MTND4P20 F7 ARHGEF11 ITIH1 MLXIPL C5 BOK NFE2L1
SLC28A1 VTN SLC38A3 PROC ADH4 CES1 ECHDC2 CFB ADH6 ORM2 ALDH2 C1orf115 FGL1 FTCD ACSM5 RBP4 ACOT12 ACSM2A SERPINF1 GJB1 AKR1C4 ACSM2B RGN FGB ARHGEF10L
A1CF ARG1 CFHR5 UROC1 NR1H4 OGDHL GLYAT BAAT AADAC PLG ADH1B AGXT2 GLYCTK PRODH2 ACSL1 PLGLB2 HAO2 AFM LRP5 TAT PCYT2 MASP2 F2 APOC3 MTARC2
SLC22A1 C2 PON1 APCS CERS2 ACSS2 STBD1 PCSK6 SDS SELENOP SLC25A47 TMT1A RP5-966M1.6 FMO3 G6PC1 F9 H6PD TF MAT1A AGXT C4B TMPRSS6 ACADVL HP GYS2
